# activation of transmembrane receptor protein tyrosine kinase activity

Organism: Homo sapiens
Source: Gene Ontology annotations
Aspect: biological process
Evidence codes: IDA direct assay; NAS non-traceable author statement

Any process that initiates the activity of the inactive transmembrane receptor protein tyrosine kinase activity.

Genes annotated directly (3):
- ANGPT1 (angiopoietin 1): involved in, IDA PMID:19424712
- PILRB (paired immunoglobin like type 2 receptor beta): involved in, NAS PMID:10660620
- PRLR (prolactin receptor): involved in, IDA PMID:10585417

Identifier: GO:0007171
Parent terms: is a activation of protein kinase activity; is a protein-containing complex assembly; part of cell surface receptor protein tyrosine kinase signaling pathway
